renal tuberculosis
Homo sapiens, Alliance of Genome Resources disease annotations

An urogenital tuberculosis that results in formation of granulomas located in kidney.

Identifier: DOID:9733
Synonyms: Renal Tuberculoses; tuberculosis of kidney
Parent terms: is a urogenital tuberculosis; is a kidney disease
Evidence codes: IAGP association of genotype and phenotype; IEP expression pattern

Associated genes (1):
- IL4R (interleukin 4 receptor): implicated, IAGP PMID:19548368 | marker, IEP PMID:21251883
